Organism: Homo sapiens
Source: Enrichr library GO Biological Process 2026
Set type: genes annotated to a Gene Ontology biological process
Resource: http://www.geneontology.org/

Genes (9):
- CNTNAP2 (contactin associated protein 2)
- DCANP1 (dendritic cell associated nuclear protein 1)
- HTT (huntingtin)
- NEUROG1 (neurogenin 1)
- NRXN1 (neurexin 1)
- NRXN2 (neurexin 2)
- SHANK3 (SH3 and multiple ankyrin repeat domains 3)
- STRA6 (signaling receptor and transporter of retinol STRA6)
- TIFAB (TIFA inhibitor)

Set: Auditory Behavior (GO:0031223)
